Set: PMC4608010-srep15184-s1.xls-geneSets HAN SATB1 TARGETS-HAN SATB1 TARGETS UP SATB1
Species: Homo sapiens
Database: Enrichr library Rummagene transcription factors
Study: PMC4608010
Set type: gene sets mined from supplementary tables of open-access papers
Resource: https://rummagene.com/

Genes (398):
ABCD1, ABL1, ACSF2, ADAM15, ADAMTS1, ADGRE1, ADGRF1, ADGRG1, ADGRG6, ADPRM, AGPAT4, AGR2, AK4, AK4P3, AKAP1, AKR1C1, AKR1C2, AKR1C3, AKR1C4, ALDH3A2, ALDH6A1, AMFR, ANAPC5, ANKLE2, ANKRD6,
AP1G1, APOLD1, AQP3, AREG, ARRB1, ATMIN, ATP8A1, BCKDHB, BDNF, BHLHE40, BST2, C1QL1, CA12, CALB2, CAPN6, CASP1, CCDC25, CCDC69, CCL2, CCL26, CCN2, CCNE1, CCNG2, CD24, CD96,
CDC42EP3, CDC5L, CDH11, CDH2, CDK11A, CDK11B, CDS1, CEBPD, CFB, CHML, CHST11, CILK1, CLDN4, CLDN7, CLU, COIL, COL6A2, COQ5, COQ9, CPT1C, CRABP2, CRADD, CSTA, CTSB, CUL7,
CUX1, CXCL1, CXCL2, CXCL3, CYFIP2, CYP1B1, CYP2R1, DDX19A, DDX41, DENND3, DNAJB4, DNAJC12, DST, DUSP1, DVL1, DVL1P1, DYNLT2B, DYSF, ECH1, ECPAS, EEF1E1, EFEMP1, EFHD1, EGFR, EML2,
EMP1, ENPP1, EP400, EPB41, ERBB2, ERBB3, F11R, FAM174B, FAM20C, FANCI, FAXC, FBXO2, FGF13, FGF5, FHL1, FHOD1, FICD, FN1, FOXG1, FUCA1, FUT8, G0S2, GAA, GAD1, GATA6,
GBP1, GBP2, GBP3, GCN1, GEMIN2, GEMIN4, GMFG, GRWD1, GSAP, GSN, GUCY1B1, H1-10, H2AC4, H2AC8, H3-3A, H3-5, HADH, HBE1, HCFC1R1, HDAC5, HMGA1, HMGA2, HMGN5, HNRNPUL1, HSD17B8,
HTR2C, HTRA3, ICAM2, ID4, IFIT2, IFIT3, IGF2R, IGFBP4, IGFBP7, IL11, IL1B, IL6, IL7R, INHBA, INHBE, ITGA10, ITGA3, ITGA6, ITGB4, ITM2A, JUP, KAT6A, KAT7, KCNN4, KHDRBS3,
KLF3, KLF7, KLHL20, KLRC2, KLRC4, KPNB1, KRCC1, KRT81, L3MBTL1, LAGE3, LAMB3, LAMC2, LARP4B, LARP6, LDB2, LEF1, LGMN, LIF, LIMCH1, LIPA, LMCD1, LMNA, LNX1, LOX, LRRC23,
LRRC47, LRRC8B, LSM2, LSS, LZTFL1, MALL, MAST4, MATN2, MCMBP, MDC1, MECOM, METTL13, METTL25B, MFHAS1, MKRN1, MKRN4P, MMP10, MMP3, MPP1, MPP4, MPZL2, MTUS1, MXRA8, MYO10, MYO18A,
MYO6, NADK, NCOR1, NDUFAF4, NEDD9, NES, NET1, NKX2-5, NOP16, NPAS2, NPC1, NPY1R, NR2F1, NR3C2, NRG1, NRP1, NSUN7, NUDCD3, OAS1, OGFOD3, OSMR, PANK4, PAPOLA, PAPPA2, PAQR8,
PC, PCCA, PCM1, PDE10A, PDE4B, PDK2, PDSS2, PELI2, PHIP, PIGC, PIR, PKIA, PLAAT1, PLAT, PLAU, PLD3, PLLP, PMEPA1, PNPO, POLR1C, PPME1, PRKCA, PRR16, PRSS1, PRSS2,
PRSS3, PRSS3P2, PRUNE1, PSMB9, PSMC3IP, PSME3IP1, PTK6, PTK7, PTN, PXDC1, PXN, QPCT, QSER1, RABEP1, RABIF, RAD51C, RADX, RARG, RBBP4, RBL2, RCAN2, RFC5, RGCC, RGS4, RPS6,
RRAGD, RUNX2, S100A2, S100A4, SAT1, SATB1, SBNO1, SCG5, SDF4, SDHAF1, SEC14L2, SECTM1, SELENBP1, SELENOP, SENP3, SENP6, SERPINE1, SH3TC2, SHANK2, SHROOM2, SLC16A1, SLC16A5, SLC33A1, SLC38A10, SLC67A1,
SLCO1B1, SLCO1B3, SLCO1B7, SMAD6, SMARCA1, SMIM14, SNAI1, SOCS2, SOX4, SOX9, SPAG4, SPDEF, SPINT2, SPTLC3, SQLE, SQSTM1, SSBP2, ST3GAL6, STC1, STX2, STXBP6, SULT1C2, SYNJ2, SYT1, TACO1,
TCF4, TCF7L2, TCIM, TENT5A, TERF2IP, TFF1, TFPI2, TGFB1, TGFB2, TGFBI, THAP11, THSD4, TIGAR, TMEM101, TMEM132A, TMEM158, TMEM8B, TNC, TNFSF15, TNK1, TNS1, TOX2, TPK1, TRERF1, TRPV2,
TSC22D1, TSPAN13, TSR1, TUBG2, UIMC1, UTP25, VAMP4, VPS37B, VPS4A, VSNL1, VWA8, WDHD1, WIPF1, WNT7A, XPO7, ZBTB33, ZCCHC8, ZFP36L1, ZG16B, ZMYND12, ZNF23, ZNF235, ZNF395
